Organism: Homo sapiens
Source: Harmonizome dataset DisGeNET Gene-Disease Associations
Set type: disease
Association: gene-disease associations curated from genetic association studies
Measurement: genetic association by data aggregation from genome-wide association and other genetic association studies

Genes (1036):
CRK, FOXP3, IRF4, CD74, IMPACT, SLC33A1, CYP24A1, PIN1, ABO, GRM1, PPARD, ZFHX3, FGFR1, ADD1, HSPA12B, PARP1, NR1H3, SERPINF2, IL33R, ANGPT1, GFAP, ROCK2, RARRES2, SERPINB2, XRCC1,
CALM1, RTN4R, NEUROG2, MT-CO2, MMAB, ACE, TGM2, KNG1, FOXO3, PECAM1, EPHB2, F11, PLVAP, NAAA, MMP2, NPY, SPP1, IGF1, CYP2C19, PPID, IFIT3, SLC44A2, IL17A, ANPEP, AGTR2,
USP14, CCL5, VPS35, KIF16B, GRIN2A, MZB1, DEFB104B, TRAF3IP2, HTRA2, LEPR, MMP9, MMP1, CLDN5, METTL18, LRRC8A, ENO2, NANS, LEP, CCR5, TERT, LIF, MAT2A, LRP6, CDKN2C, AOC2,
STAT3, KDM2B, SLCO1A2, BRCA2, DEFB104A, MMUT, RMDN3, CXCL12, VEGFB, ARSA, LIMK1, ABCC3, BECN1, MCF2L2, LTC4S, CASP1, BCO2, MUL1, GDF15, USF1, UCHL1, AIM2, PMF1, SLC17A3, MMP10,
HAVCR1, AQP9, SREBF2, FAIM2, MDK, MLXIPL, EDN3, APOE, UTRN, CCL19, SSTR4, HSPA12A, RNASE3, REN, PRKCH, RELA, SH2B3, SPECC1, DLL4, TNFAIP3, KL, LTA4H, NR3C1, MTHFR, CX3CL1,
MAP2K4, IL10, PON2, CSF2, CYBA, VEGFD, PCDH7, AREG, VWF, FGA, ACACA, MAPK1, TLR7, THBS1, DEFB4B, FCGR3A, ABCA1, RASIP1, CRMP1, MLC1, IL18, IRAK1, UMOD, CDC42, PTGDR,
GPR37, DLG2, ALDH1L1, APOH, PROK2, SAA1, NBEAL1, STIM1, CXCL1, HOMER2, CLEC16A, SLCO1B1, CEACAM1, PMF1-BGLAP, GEM, P2RY2, VPS51, TRPV1, FOXE3, NAMPT, WNK3, TAOK1, AHSG, GNAS, GABPA,
ITM2B, MADD, RBP4, LCP1, MARCHF1, PDE5A, PDE3A, TNFSF12-TNFSF13, CLEC1B, S100A11, CKLF, HPSE, TGFBR1, PTGES, HLA-G, SLC19A1, SERPINA5, DPP4, GCLC, CACNA1C, HAMP, ARL6IP6, LRCH1, KLK1, FHL5,
CEP20, SERPINF1, LDLR, NR3C2, EDNRA, NTN1, OTULIN, HIF1A, CALU, HFE, GSTT1, IL5, NPC1, KCNIP4, LCN2, VKORC1, HLA-C, PAPPA, CIRBP, SMARCA4, SLC6A13, IGF1R, TNFSF4, IL18R1, PROS1,
PCSK9, TFPI2, BNIP3L, MUC16, TSLP, HJV, IL4, ATF4, APOC3, OCLN, FFAR4, LPAR2, RTN4, LGALS2, TSPAN31, TNKS, HDAC2, TNFRSF9, PPIF, MOK, KRT18, LAMP2, SELE, NTNG1, CRHR1,
ARHGEF5, TNFRSF12A, FUNDC2, APOD, P2RY12, IL6, IL13, SERPINI1, ITSN1, NEIL1, CELSR1, CCL11, CETP, FGG, CXCL8, EFNB2, PPARG, SOD2, AGXT2, CXCR6, ACHE, EDN2, CYP2R1, SOD3, ACCS,
MPO, PDE4D, GRIN1, MDM2, COX8A, SST, SELPLG, IL1B, ADRA2B, CYP4F12, RENBP, FOXF2, BDNF, PLIN1, TNF, EGR1, PLA2G15, MLKL, SERPINE2, MARCHF7, ACKR3, ACYP2, VEGFA, SELP, SELL,
POU2F1, GNLY, SLC6A11, AGBL1, HLA-B, LAD1, PTGIS, HPSE2, ETS1, CHDH, SERPING1, NOS2, EDIL3, ADAMTS3, IRF9, UGT1A1, ADAMTS7, HSPG2, PROCR, XYLB, ERCC4, MSC, PDIA5, POTEM, SELENOS,
TRIB1, EPO, HMGB1, CYP2J2, PRKCA, CRTC1, AQP1, MAPK8, NNMT, TSPAN10, COMT, ALDH2, ZEB1, ATM, TSPAN33, GGCX, CD34, ADRA1A, NFE2L2, SERPINA9, CYP4A11, PRH1, PTMA, PDGFD, PLAU,
IL9, NGB, MASP2, LOX, PIK3CD, PRKD1, CD69, NCS1, DVL1, A2M, AHSA1, PSRC1, RETN, AGER, PRKG1, SGK1, NOG, GP6, RNF213, AGT, SHC1, PEAR1, ADRB2, TRPM2, TLR4,
FLG, HTR1A, COL4A2, RNPS1, TNFRSF11A, BRCA1, MIF, VASH1, SIRT1, SOCS1, CYP2C9, PTHLH, OPRK1, DUSP14, DEFB1, KDR, PTGS2, LPL, WLS, COX5A, VSIG4, B2M, TREX1, FOS, AR,
CAT, ATXN2, LAMA5, KCNK17, OPRM1, MVK, PCSK1, TUG1, ACVRL1, TP53, NLRP3, FMO3, COL4A1, AK3, CD14, SOX2, SLC26A11, BCL2L13, LOC102724560, KCNK3, IGFBP3, VSNL1, MTAP, TRPM7, NQO1,
TRAF6, LTA, NDRG3, ROPN1, ANKS1B, CACNA1A, EPAS1, NR4A1, GJA4, BRAP, NTNG2, F2, SLC1A2, SMAD3, FAF1, ICAM1, CD40LG, EPHX2, ERMP1, NR4A3, ANXA1, NKX2-5, HSPB2, PLPP3, MUSK,
GRIN2C, KIR2DS2, HSPB3, RMDN2, CXCL16, XPR1, NPPB, PROC, PON1, MBL2, TNNI3, DECR1, C11orf96, IL17RC, TIMP1, ATF6, ABCC6, UBE2L3, MAP3K5, ACSM3, HMOX1, TGFB3, CFH, KIF26B, CELSR2,
TGFBR2, CHRNA4, MCU, PIK3R1, HDAC6, GLP1R, LGALS3, MMP7, TNFSF12, CD28, NTF4, CD163, MASP1, ALOX12, CDKN3, LGALS9, JUNB, HSPA1A, EPHA4, MAPK8IP2, PLG, OLR1, GNB3, NINJ2, NOP53,
DUOX1, PTPRD, ZC3HC1, MOAP1, ANO1, PTGER2, SPIDR, REM1, GRM2, ELK1, G6PD, JAK2, RAC1, FADS2, TBC1D9, IL2, BARD1, ITGA2, RNLS, QRICH2, TOMM7, ARRB2, NOTCH1, P2RX4, TAC1,
HP, ACTG1, PTPRG, ADRA2A, ADIPOQ, ADAMTS4, EIF2AK3, STAT4, EGLN1, PITX2, MMRN1, SIRT6, PINK1, TREM2, HLA-DRB1, PLAA, FGF13, TEK, AKAP1, SYBU, DKK1, TRAF3, VTN, UCP2, CST3,
FCGR3B, APLNR, VDR, PRH2, MTOR, RNF19A, HDLBP, SETD2, S100A9, PDE11A, MTR, COPS5, HADHA, HECTD1, SRXN1, ZGLP1, MAFB, CPB2, CBS, ZNF208, ABCD1, CCL2, CCS, GPT, SLC23A2,
STAT5B, CHI3L1, PIK3CG, CDK6, SYT1, TLR8, CALR, HDAC9, TCN2, IL1RN, SRF, SNRNP70, NLN, STAR, EBI3, AIMP2, MAPK14, PIK3CA, ARHGEF10, SIRT3, PPIA, BHMT, CAV1, CYP2D6, HSPA1B,
LPA, HLA-DQB1, SAA2, TM7SF2, IRS1, DAB1, POLDIP2, FABP4, ECE1, FCGR2A, GJA1, TNFRSF11B, NPR3, RTN1, IMPA2, PSMB9, CASZ1, CYP4F2, F7, F9, FASTK, PLA2G2A, NES, QTRT1, NGFR,
GAP43, CYP11B2, PKM, APOA5, ACE2, POR, PRPF8, PDGFRB, TRH, PPBP, IL10RA, PARK7, ACTBL2, TFPI, TXN, SON, C5, SERPINC1, APOM, GORASP1, STAT5A, GRN, ANGPTL3, STK39, IRAK4,
F8, CHD3, STK26, TIMD4, HSPA4, DNM1L, ASIC3, DOCK7, MMP8, IL1A, ALOX15, LRP1, ITGA2B, SERPINA3, ABCC8, PTGS1, CXCL2, RPSA, KCNK1, IL16, MT-CO1, APOA1, REEP5, STC1, SPHK2,
CDH13, DEFB4A, SLC12A3, GCH1, ABCB1, NOX4, GHRH, TTC7B, HK2, HOMER1, GRIK2, KLF2, MS4A4A, ZC3H12A, TGFA, DLD, PDE4DIP, CHIT1, IL15, MAGEB5, GSK3B, LOXL1, ADAMTS13, TNFSF14, PLA2G7,
HTR2A, RAPSN, SMURF2, TGFB2, LAMC2, SQSTM1, HCRT, CAD, ANGPT2, ESR1, EDN1, CDKN2A, ARG1, ACD, SULT1E1, BRS3, EDNRB, ALDH1A2, ASIC5, ETV3, COX7A2L, CIITA, CRLF2, APOL1, ELN,
PIAS1, RCOR1, NPPA, AVP, IL21, STIP1, IL4R, CYP3A5, NPAS4, MTRR, FLAD1, ADAM17, ADM, C1QTNF9, CYP2B6, NOS1, ABCA4, CCL23, LIG4, SLC17A5, MMP3, WNK1, THBD, TGFB1, ANGPTL4,
CDK5, F3, KLF11, MT-CYB, PANX1, COASY, IL6R, ABCD2, ENG, GALNT2, PLA2G6, MAPK3, TRPV4, HGF, CDKN1A, FADS1, ITGB2, KIR3DL2, SLC9A1, ALB, NTN4, MMP26, GLI2, FOLH1, RNF146,
CILP2, CDKN2B, ALOX5AP, HSPB1, EHMT1, MSR1, CXCR4, TRIM9, FCN1, MINDY4, SNCAIP, PAEP, GPX1, MANF, POU2F3, RGS7, TAF8, CYP2C8, MAP9, GPR42, KIR3DL1, GAL, CDC5L, ATG7, IL37,
CCR2, GPR65, VIP, GATA1, LGALS1, CYP3A4, TIMP2, FGB, GTPBP1, TLR3, NDRG2, APOB, SORT1, ACP5, ITGB3, TRPS1, MGLL, MRC1, GPER1, DAPK2, HES1, TSPO, ADRB1, GPX3, TFDP1,
DHX40, OGG1, TP63, ALOX5, ACOT4, ANK1, GCKR, BCL2, GRAP2, MYLK, ESR2, FBLN1, HPS4, NRG1, F2R, CAMKK2, GPI, TRPC6, IL33, F5, FGF1, TSPYL6, PIK3CB, RUVBL2, APLN,
SLC20A2, IL10RB, C10orf143, SMN1, SLC12A2, PSMA6, BIRC5, ACTG2, P2RX7, CD36, CASP3, ZFYVE9, PCYT1A, EGR4, ORAI1, SHMT1, ID2, CARTPT, PDXP, PLP1, IL17B, MFAP5, PDE4A, NLRC4, F13A1,
PTEN, NTF3, NFKB1, WRN, SLC25A1, CYP1A1, BSG, SORBS1, AGR2, CAPN10, IL7R, DUOX2, NOS3, GCG, TNFSF10, UBR3, LLGL2, P2RY1, PNN, S100B, EEF1A1, KALRN, PRKCD, ADIPOR2, FBN1,
TSLIG3A, IFNB1, NEFL, ACTA2, SIGMAR1, ADCYAP1, MRS2, GRINA, TIPE2, PRX, ACOT7, SPTBN5, KCNJ13, JAK3, SEMA6A, TBXAS1, UBQLN1, MARCKSL1, CRYZ, GSTM1, PLK2, SEMA3E, NAA25, NAALADL2, LILRB1,
ACTB, IL20, CD40, ADRA2C, ATF3, CX3CR1, GRIN2B, SLC6A4, SMUG1, SRR, CARD8, CSF3, ABCG1, COL18A1, ACSS2, SLC2A10, SIRT2, EZH2, SHH, XBP1, NMNAT1, LRG1, XKR6, VCAM1, PATJ,
FGFR4, MYH11, HDAC4, RMDN1, CASP7, CPOX, TMEM132A, TNFSF11, NGF, GATA3, CTLA4, AQP4, TLR2, PC, VASP, ABCG2, MIP, UGT2B4, SYK, PLA2G1B, HNF1A, NR1I2, PRKAR1A, FGF2, NDUFC2,
PPARA, ULK1, GRIA2, NOTCH3, PTX3, IKBKB, KCNQ1, GSTO1, ABCC1, GOT2, PADI4, IFNG, TLR5, SNCA, CYP2E1, MAPT, PPIG, RUNX1, F12, DNER, ILF3, MMD, CRP, GLA, APP,
TTR, MOG, CTNNB1, INSRR, RIPK1, PLAT, IL18RAP, SERPINE1, CASP8, KIR2DS1, TNFRSF1A, NUBP1, SLC5A2, ABCG8, AGTR1, RBM45, PTGIR, UGCG, EGR2, JUN, RPS20, MMP12, MRAS, DENR, ARC,
HABP2, TSPAN15, TRPM6, RNF130, SMN2, SDC1, RIPK3, PRDX5, COL3A1, RTEL1, BCL2A1

Gene list: Ischemic Stroke
Link: https://www.disgenet.org/browser/0/1/0/C0948008
